Organism: Homo sapiens
Source: miEAA, NPInter mature

microRNAs (36):
- hsa-miR-302a-3p
- hsa-miR-512-3p
- hsa-miR-302d-3p
- hsa-miR-500b-5p
- hsa-miR-3681-3p
- hsa-miR-589-3p
- hsa-miR-4329
- hsa-miR-615-3p
- hsa-miR-661
- hsa-miR-125b-2-3p
- hsa-miR-302e
- hsa-miR-373-3p
- hsa-miR-6884-5p
- hsa-miR-520e-3p
- hsa-miR-626
- hsa-miR-520g-3p
- hsa-miR-520d-3p
- hsa-miR-302b-3p
- hsa-miR-34a-3p
- hsa-miR-485-3p
- hsa-miR-362-5p
- hsa-miR-449b-3p
- hsa-miR-520h
- hsa-miR-302c-3p
- hsa-miR-520c-3p
- hsa-miR-370-3p
- hsa-miR-298
- hsa-miR-338-3p
- hsa-miR-216a-3p
- hsa-miR-6893-3p
- hsa-miR-202-3p
- hsa-miR-372-3p
- hsa-miR-3166
- hsa-miR-520b-3p
- hsa-miR-2116-3p
- hsa-miR-520a-3p

microRNA set: RAB24
